# phosphoribosylpyrophosphate synthetase superactivity

Organism: Homo sapiens
Source: DISEASES (Jensen lab), knowledge channel; confidence from 1 to 5

An inherited metabolic disorder characterized by increased synthesis of phosphoribosylpyrophosphate resulting in increased production of uric acid and purine that has material basis in X-linked recessive inheritance of mutations in PRPS1 on Xq22.3 that result in increased activity of the gene. The mild form of the disease has late-juvenile or early adult onset while the more severe form has infantile or early-childhood onset.

Genes annotated directly (1):
- PRPS1 (phosphoribosyl pyrophosphate synthetase 1): confidence 5, MedlinePlus

Identifier: DOID:0111260
Synonyms: gout, PRPS-related; PRPP synthetase superactivity; PRPS1 superactivity
Parent terms: is a X-linked recessive disease; is a purine-pyrimidine metabolic disorder
